Phenotype: increased thyroid-stimulating hormone level
Species: Rattus norvegicus
Database: Rat Genome Database, Mammalian Phenotype annotations
Description: greater amount of the hormone that stimulates the growth and function of the thyroid gland
Identifier: MP:0005135
Synonyms: increased thyropic hormone level; increased thyrotrophin level; increased thyrotropin level; increased TSH level
Parent terms: is a abnormal thyroid-stimulating hormone level; is a increased pituitary hormone level
Child terms with annotated genes: increased circulating thyroid-stimulating hormone level (1)

Genes whose perturbation gives this phenotype (1):
- Tg (thyroglobulin): PMID:10760744

Further genes annotated to more specific terms (1):
- Tshr (thyroid stimulating hormone receptor)
